Cell type: Fibroblasts, Heart
Species: Homo sapiens
Database: singleCellBase
Subtypes: Fibroblasts 1; Fibroblasts 2
Papers: Cell atlas of the foetal Human heart and implications for autoimmune-mediated congenital heart block | TFPa/HADHA is required for fatty acid beta-oxidation and cardiolipin re-modeling in human cardiomyocytes | The ACE2 expression in human heart indicates new potential mechanism of heart injury among patients infected with SARS-CoV-2 | Transcriptional and Cellular Diversity of the Human Heart | Single-Cell Transcriptomic Profiling of Vascular Smooth Muscle Cell Phenotype Modulation in Marfan Syndrome Aortic Aneurysm
Tissue: Heart

Markers, PMID 31589297 (5):
COL1A1, COL1A2, DCN, DLK1, LUM

Markers, PMID 31589297 (5):
LUM, COL1A2, DLK1, COL1A1, DCN

Markers, PMID 31604922 (3):
DCN, ENC1, THY1

Markers, PMID 32227090 (2):
COL6A3 DCN

Markers, PMID 32403949 (4):
ABCA6, ACSM3, NEGR1, PID1

Markers, PMID 32698686 (1):
- SMOC1 (SPARC related modular calcium binding 1)

Markers, PMID 32698686 (5):
- LUM (lumican)
- SERPINE2 (serpin family E member 2)
- CDH19 (cadherin 19)
- PODN (podocan)
- PI16 (peptidase inhibitor 16)

Markers, PMID 32810435 (1):
DCN
